GO0006739 nadp metabolic process
Homo sapiens, miEAA, miRWalk GO mature

microRNAs (3):
hsa-miR-26b-5p, hsa-miR-335-5p, hsa-miR-504-5p
